microRNA set: membrane depolarization during SA node cell action potential (GO:0086046)
Species: Homo sapiens
Database: miEAA, GO Annotations indirect mature

microRNAs (24):
- hsa-miR-1-3p
- hsa-miR-122-5p
- hsa-miR-133a-3p
- hsa-miR-133b
- hsa-miR-136-5p
- hsa-miR-192-5p
- hsa-miR-3162-3p
- hsa-miR-329-5p
- hsa-miR-335-5p
- hsa-miR-4446-5p
- hsa-miR-4464
- hsa-miR-4731-3p
- hsa-miR-4748
- hsa-miR-4755-5p
- hsa-miR-4801
- hsa-miR-5006-3p
- hsa-miR-507
- hsa-miR-557
- hsa-miR-5589-3p
- hsa-miR-647
- hsa-miR-6511b-5p
- hsa-miR-6811-5p
- hsa-miR-6883-3p
- hsa-miR-877-3p
